Organism: Homo sapiens
Source: miEAA, miRWalk GO mature

microRNAs (38):
hsa-miR-99a-5p hsa-miR-101-3p hsa-miR-590-3p hsa-miR-30a-5p hsa-miR-124-3p hsa-miR-98-5p hsa-miR-484 hsa-miR-34a-5p hsa-miR-195-5p hsa-miR-339-5p hsa-miR-155-5p hsa-miR-221-3p hsa-miR-204-5p hsa-miR-148b-3p hsa-let-7b-5p hsa-miR-103a-3p hsa-miR-532-3p hsa-miR-196a-5p hsa-let-7a-5p hsa-miR-615-3p hsa-miR-214-3p hsa-miR-200a-3p hsa-miR-1226-3p hsa-miR-495-3p hsa-miR-149-5p
hsa-miR-296-3p hsa-miR-331-3p hsa-miR-133b hsa-miR-744-5p hsa-let-7e-5p hsa-miR-128-3p hsa-miR-661 hsa-miR-92a-3p hsa-miR-26b-5p hsa-miR-92b-3p hsa-miR-21-5p hsa-miR-340-5p hsa-miR-335-5p

microRNA set: GO0002089 lens morphogenesis in camera type eye
